Organism: Danio rerio
Source: Gene Ontology annotations
Aspect: molecular function
Evidence codes: IBA biological aspect of ancestor; ISS sequence or structural similarity

Genes annotated directly (2):
- bicd1a (BICD cargo adaptor 1a): enables, IBA
- bicdl1 (BICD family like cargo adaptor 1): enables, ISS

GO term: dynactin binding
Binding to a dynactin complex; a large protein complex that activates dynein-based motor activity.
Identifier: GO:0034452
Parent terms: is a cytoskeletal protein binding
